MP:0004154 renal tubular necrosis
Mus musculus, Enrichr library MGI Mammalian Phenotype 2017

Set type: genes associated with a phenotype

Genes (15):
Rrm2b, Aprt, Sall1, Spp1, Umod, Slc7a9, Smad3, Hells, Spta1, Hmox1, Crim1, Dnase1, Tlr4, Sptb, Nos3
